# neurodevelopmental disorder with hypotonia, neonatal respiratory insufficiency, and thermodysregulation

Organism: Homo sapiens
Source: GenCC gene-disease validity submissions

Genes (1):
- RALGAPA1 (Ral GTPase activating protein catalytic subunit alpha 1): moderate (autosomal recessive, Ambry Genetics); strong (autosomal recessive, Labcorp Genetics (formerly Invitae)) PMID:19733229 PMID:28940419; strong (autosomal recessive, G2P) PMID:32004447; strong (autosomal recessive, PanelApp Australia) PMID:32004447

Identifier: MONDO:0032921
